Gene list: nicotinamide nucleotide biosynthetic process (GO:0019359)
Species: Saccharomyces cerevisiae
Database: YeastEnrichr library GO Biological Process 2018
Set type: genes annotated to a Gene Ontology biological process

Genes (10):
- BNA6 (nicotinate-nucleotide diphosphorylase (carboxylating))
- BNA7 (arylformamidase)
- NMA1 (nicotinamide-nucleotide adenylyltransferase NMA1)
- NMA2 (nicotinamide-nucleotide adenylyltransferase NMA2)
- NPT1 (nicotinate phosphoribosyltransferase)
- NRK1 (ribosylnicotinamide kinase)
- POS5 (NADH kinase)
- QNS1 (glutamine-dependent NAD(+) synthetase)
- UTR1 (NADH/NAD(+) kinase)
- YEF1 (NADH/NAD(+) kinase)
